Rhinolophus macrotis: curated Gene Ontology annotations
Source: UniProt-GOA
Evidence codes: IPI physical interaction

protein binding (molecular function, GO:0005515)
- ACE2 (Angiotensin-converting enzyme): enables, IPI with UniProtKB:P0DTC2 PMID:34018203
